Set: CBC42 (NAT10)
Species: Homo sapiens
Database: Harmonizome dataset NURSA Protein Complexes
Set type: protein complex
Association: protein-protein complex associations by identification of protein in complex recovered using IP-MS
Measurement: protein complex by immuno-precipitation followed by mass spectrometry

Genes (253):
AATF, ABCF1, ABRAXAS1, ACTB, ACTC1, ACTG2, ALYREF, ARHGEF2, ATAD5, ATP5F1B, BABAM1, BLM, BRCC3, C12orf43, C1orf35, C4B, CAPRIN1, CDC5L, CDK9, COIL, CSE1L, CSNK1E, CSTA, CTTNBP2NL, DCD,
DDB1, DDX17, DDX21, DDX23, DDX3Y, DDX5, DDX50, DDX52, DHX15, DHX37, DHX9, DIDO1, DIRAS2, DNAJC9, DSG1, DSP, DYNC1H1, EBNA1BP2, EEF1A1, EEF1A2, EEF1D, EEF1G, EIF2AK2, EIF2S1, EIF2S2,
EIF2S3, EIF4A3, EIF5, EIF5B, ELOA, EMID1, ESF1, EWSR1, EXOSC10, EXOSC6, EXOSC9, FIG4, FKBP14, FNBP4, FUS, G3BP1, GPATCH4, GSDMD, GTF2H1, GTF3C3, GTF3C4, GTPBP4, H1-2, H1-3, H2AC8,
H2AZ2, HCFC1, HECTD4, HNRNPA0, HNRNPA1, HNRNPA2B1, HNRNPA3, HNRNPAB, HNRNPH3, HNRNPK, HNRNPM, HNRNPR, HNRNPU, HNRNPUL2, HRNR, HSP90AA1, HSP90AB1, HSPA1B, HSPA1L, HSPA2, HSPA5, HSPA6, HSPA8, HSPA9, HSPB1,
IARS1, IFI16, ILF2, ILF3, IQGAP1, JUP, KARS1, KIF4A, KIF4B, KIFC1, LARS1, LAS1L, LMNA, LRRFIP1, LUC7L2, MACF1, MATR3, MDC1, MKI67, MYH9, NAT10, NBN, NGDN, NOL10, NOLC1,
NONO, NOP2, NOP56, NPM1, NUCLEOLIN, NUMA1, PADI1, PARP1, PCBP1, PCBP2, PCBP3, PNO1, POLR1A, POLR1C, POLR1G, PPM1G, PRC1, PRDX1, PRDX2, PRDX4, PRPF19, PRPF3, PRPF31, PRPF6, PRPF8,
PUF60, PYM1, RACGAP1, RAD50, RBBP4, RBM15B, RBM25, RBM28, RBM39, RFC1, RFC2, RFC3, RFC4, RIF1, RPL10, RPL10A, RPL11, RPL13, RPL13A, RPL17P39, RPL18, RPL18P4, RPL19, RPL21, RPL22,
RPL23AP5, RPL24, RPL27, RPL29, RPL3, RPL31, RPL37A, RPL4, RPL5, RPL6, RPL7, RPL7A, RPL8, RPL9, RPLP0, RPLP1, RPLP2, RPS13, RPS14, RPS2, RPS27A, RPS3, RPS3A, RPS4Y1, RPS6,
RPS7, RPS8, RRBP1, RRP12, RUVBL2, SART3, SENP3, SEPTIN9, SETMAR, SF3B1, SF3B2, SFPQ, SLC24A1, SLTM, SMARCA2, SNX9, SPATS2, SPTBN1, SRP14, SYNCRIP, TAF10, TBL1XR1, TBL3, TCOF1, TEX10,
THSD7A, THUMPD1, TOP1, TOP2A, TOP2B, TPR, TPX2, TRIM21, TRIM28, TUBA1A, TUBA1B, TUBA3E, TUBB, TUBB2A, TUBB3, TUBB4B, U2AF1, U2AF2, UBA52, UBTF, URI1, VIM, WDR36, WRNIP1, YBX1,
YBX3, ZBTB35, ZFP91
